Organism: Homo sapiens
Source: miEAA, NPInter mature

microRNAs (7):
hsa-miR-30c-1-3p hsa-miR-133a-3p hsa-miR-30d-3p hsa-miR-30a-3p hsa-miR-133b hsa-miR-30b-3p hsa-miR-30e-3p

microRNA set: FST
